# galactose binding

Organism: Sus scrofa
Source: Gene Ontology annotations
Aspect: molecular function
Evidence codes: IEA electronic annotation

Binding to aldohexose galactose (galacto-hexose), a common constituent of many oligo- and polysaccharides.

Genes annotated directly (1):
- ENG (endoglin): enables, IEA

Identifier: GO:0005534
Parent terms: is a monosaccharide binding
